Pawr (pro-apoptotic WT1 regulator)
Mus musculus, RegNetwork

Targets (27):
Tmod3 Coro1a Inpp5d Rxrg Acta1 Myo18b Myo3a Amot Cd2ap Whrn Dapk3 Vps18 Actc1 Rhoq Myo1f Sh2b2 Drd2 Afap1 Gas7 Tmsb15l Pcbd1 Myo1a Ezr Rac3 Wt1
Vps16 Vps11
